Lissencephaly and Agenesis of Corpus Callosum
Homo sapiens, Rat Genome Database disease ontology annotations

Identifier: DOID:9001379
Synonyms: Subcortical laminar heterotopia, X-linked
Parent terms: is a lissencephaly; is a Agenesis of Corpus Callosum
Evidence codes: IAGP association of genotype and phenotype

Genes annotated directly (1):
- DCX (doublecortin): IAGP from ClinVar; IAGP from ClinVar PMID:10369164; IAGP from ClinVar PMID:10441340; 9 more
